# serine palmitoyltransferase complex

Organism: Aspergillus nidulans FGSC A4
Source: Gene Ontology annotations
Aspect: cellular component
Evidence codes: IBA biological aspect of ancestor; IEA electronic annotation

A protein complex that catalyses the condensation of L-serine with palmitoyl-CoA to form 3-ketosphinganine, the sphingoid base which is the starting point for all sphingolipids. In bacteria the enzyme is a cytoplasmic homodimer, whereas in eukaryotes the enzyme is a multiprotein complex localised to the endoplasmic reticulum. The eukaryotic complex consists of catalytic components (SPTLC1, SPTLC2 and SPTLC3 in humans; LCB1 and LCB2 in S. cerevisiae) and regulatory components, which include activators (SPTSSA/SPTSSB in humans, TSC3 in S. cerevisiae) and negative regulators (ORMDL1/ORMDL2/ORMDL3 in humans, ORM1/2 in S. cerevisiae ).

Genes annotated directly (4):
- ANIA_01933 (ORMDL family protein): part of, IBA
- ANIA_03841 (putative phosphoinositide phosphatase (Sac1)): part of, IEA
- ANIA_10529 (putative serine palmitoyltransferase 1): part of, IBA
- lcb2 (serine C-palmitoyltransferase subunit lcbB): part of, IBA

Identifier: GO:0017059
Parent terms: is a palmitoyltransferase complex
